Organism: Homo sapiens
Source: ChEA3 tissue library, prostate
Content: genes co-expressed with the factor in samples of this tissue

Co-expressed genes (300):
EXOC5 CCNT1 ARPP19 JADE3 ZFP1 CAPRIN1 RBM12 ZBTB33 ZNF749 NUDT21 UBE4A ZNF92 CYP51A1 INTS2 LARP4 ZBTB6 MTFR1 NUP205 CAND1 POLR3B SGPP1 ZNF770 TFRC MAPK1 CS
IPO7 IPO8 TRIM37 ZFP91 UHMK1 G3BP1 UBE3C RTL6 CCT2 PPAT NUP160 RB1 GSK3B UTP18 DARS2 WDR36 KLHL11 BBS10 CNOT7 SLC39A9 ZW10 SELENOI DCAF7 RPAP3 BLTP3B
TOMM70 GTF2E1 SLAIN1 DLAT RANBP6 MMGT1 TRUB1 FYTTD1 MED1 NECAP1 NOL11 CCDC117 DHX40 ATMIN UBR7 API5 FBXO45 GMPS NUP153 NKRF MIER3 HSDL1 SET CPSF2 EIF4EBP2
MRPS35 PIK3R4 RBBP9 TWF1 ZBED4 ZBTB39 TSLIG3B GPAM FIGNL1 GTF2A1 ANKIB1 MFAP3 NAA50 PTGES3 AGPAT5 CUL4B DCLRE1A RMI1 AQR KLHL9 CAAP1 RAB19 NUP133 SUV39H2 SCYL2
OPA1 KBTBD7 ZNF730 KDM1B STRAP ATP5F1B FBXO28 EIF4B NSF YOD1 EIF4A1 PAK2 RAD21 PET117 PANK3 HNRNPF DDX21 DHX9 PIGW COPS3 AP1G1 FAM199X AAGAB XPO7 POLR2B
CCT8 CNOT1 HBS1L ZNF800 KCTD20 SMIM13 STYX IARS2 CDK14 DSCC1 AFG2B ERCC6L SMU1 ZNF138 C6orf120 RAD54B PNPO UBQLN1 SEC23IP MMUT CCT6A WDR82 YWHAG SMG8 SLC25A15
DDX6 SP4 EIF2S1 POT1 LNX2 CDC23 HMGN1 PRELID3B PPA1 TYW1 AFG3L2 TIMELESS ATP6V1A VPS37A GATAD2A FAF2 SDE2 POGK EPRS1 MAK16 PHTF2 GART DLD SOCS4 GLE1
C18orf54 LARS2 ZNF146 HDAC2 MEX3C FBXW11 ZNF287 STK26 SYNJ1 GCH1 SRSF1 AP5M1 MARS2 CLTC ZNF184 PPP2R5E TNPO3 HAUS6 ARHGAP19 TDP1 CHP1 DCTN4 LIN9 CCNG1 FANCM
USP22 ZNF24 NETO2 SCML2 JPT1 C1QBP ASB7 RPA1 ATF1 EIF4G2 MCTS2 PRRG1 RABL3 RACGAP1 AHCTF1 PRIM1 COX10 NLN SENP1 GDI2 HEATR1 PBK YARS2 SF3B3 NEMP1
IREB2 ELAVL1 ZNF41 PMS2 TCP1 ZNF304 FAM120A ZNF286A MAGEA1 XRN2 PSMD12 CBX5 HSPD1 UBE2G1 KIFBP SRPK1 CDK2 IPO5 KANSL2 GPN3 ACTL6A MAGEA3 ZNF887P KPNA2 DHX36
ESYT1 STARD7 SUZ12 PEX5 DCAF12 CSTF2 SLC39A8 IGHV1OR15-6 PHF6 MCMBP CPNE3 POLR3F LEMD3 SEH1L GFM1 MTCH2 CBX3 BZW2 PARPBP EID1 WDHD1 CENPQ PTER ARHGAP11A TUBB
FECH TRMT10C PIGN PRKAA1 CDCA2 PPP1CC TSR1 CDK8 SLC9A6 DTL RAN PURB TAF5 TTK YES1 NAP1L1 MASTL ABHD10 XRCC6 MAGEA6 NARS1 ZNF107 YTHDF1 MTMR12 PSMG1

Transcription factor: ADNP2 (ADNP homeobox 2)
